# neonatal diabetes mellitus with congenital hypothyroidism

Organism: Rattus norvegicus
Source: Rat Genome Database disease ontology annotations
Evidence codes: ISO sequence orthology; ISS sequence or structural similarity

A neonatal diabetes that is characterized by intrauterine growth retardation, hypothyroidism and onset of nonimmune diabetes mellitus within the first few weeks of life, and that has material basis in homozygous or compound heterozygous mutations in the GLIS3 gene on chromosome 9p24.

Genes annotated directly (1):
- Glis3 (GLIS family zinc finger 3): ISO from CTD; ISO from OMIM; ISO from ClinVar PMID:18263616; 1 more

Identifier: DOID:0060638
Synonyms: NDH; NDH syndrome
Parent terms: is a congenital hypothyroidism; is a autosomal recessive disease; is a neonatal diabetes mellitus
